Organism: Mus musculus
Source: MSigDB 2026.2.Mm, Mammalian Phenotype Ontology

Members (26):
- Gamt (guanidinoacetate methyltransferase)
- Clcn5 (chloride channel, voltage-sensitive 5)
- Ppp3ca (protein phosphatase 3, catalytic subunit, alpha isoform)
- Slc5a5 (solute carrier family 5 (sodium iodide symporter), member 5)
- Bcat2 (branched chain aminotransferase 2, mitochondrial)
- Slc12a1 (solute carrier family 12, member 1)
- Slc14a1 (solute carrier family 14 (urea transporter), member 1)
- Sprr1b (small proline-rich protein 1B)
- Myh1 (myosin, heavy polypeptide 1, skeletal muscle, adult)
- Scube3 (signal peptide, CUB domain, EGF-like 3)
- Sctr (secretin receptor)
- Efna4 (ephrin A4)
- Mettl16 (methyltransferase 16, N6-methyladenosine)
- Hras (Hras proto-oncogene, GTPase)
- Nfe2l2 (nuclear factor, erythroid derived 2, like 2)
- Kcnj10 (potassium inwardly-rectifying channel, subfamily J, member 10)
- Akr1b1 (aldo-keto reductase family 1 member B)
- Irx1 (Iroquois homeobox 1)
- Hsd11b2 (hydroxysteroid 11-beta dehydrogenase 2)
- Upk2 (uroplakin 2)
- Grn (granulin)
- Gatm (glycine amidinotransferase (L-arginine:glycine amidinotransferase))
- Adcy6 (adenylate cyclase 6)
- Umod (uromodulin)
- Hsd17b11 (hydroxysteroid (17-beta) dehydrogenase 11)
- Agtr1a (angiotensin II receptor, type 1a)

Gene set: MP_DECREASED_URINE_CREATININE_LEVEL
a reduced amount of creatinine in the urine compared to the normal state
Exact source: MP:0011471
